Gene list: PMC3102637-1471-2105-12-99-S2.XLSX-11 Sigpathways In AA P 0 001-Unnamed 34 TEAD1
Species: Homo sapiens
Database: Enrichr library Rummagene transcription factors
Study: PMC3102637
Set type: gene sets mined from supplementary tables of open-access papers
Resource: https://rummagene.com/

Genes (10):
- LTB4R (leukotriene B4 receptor)
- KCNJ16 (potassium inwardly rectifying channel subfamily J member 16)
- ITGB3 (integrin subunit beta 3)
- PLCB1 (phospholipase C beta 1)
- EGFR (epidermal growth factor receptor)
- ADCY4 (adenylate cyclase 4)
- ARAF (A-Raf proto-oncogene, serine/threonine kinase)
- EPHA5 (EPH receptor A5)
- PLA2G2E (phospholipase A2 group IIE)
- PLCB2 (phospholipase C beta 2)
